Hypercalciuria, Childhood Idiopathic
Rattus norvegicus, Rat Genome Database disease ontology annotations

Identifier: DOID:9001035
Parent terms: is a Hypercalciuria
Evidence codes: ISO sequence orthology

Genes annotated directly (1):
- Kl (Klotho): ISO from CTD PMID:20394945
